Organism: Mus musculus
Source: MSigDB 2026.2.Mm, Mammalian Phenotype Ontology

Members (12):
Disp1 Pkd2 Cfc1 Megf8 Rfx3 Dll1 Invs Pkd1l1 Smo Tbx6 Ift57 Wdr35

Gene list: MP_ABNORMAL_DIRECTION_OF_EMBRYO_TURNING
axial rotation of the embryo in a direction other than the normal anticlockwise direction when viewed towards the caudal pole during the late primitive streak/early somite stage; clockwise rotation is frequently associated with heart and visceral defects
Exact source: MP:0004190
